# abnormal lung epithelium morphology

Organism: Mus musculus (genes given as human orthologs)
Source: Harmonizome dataset MPO Gene-Phenotype Associations
Set type: phenotype
Association: gene-phenotype associations from phenotyping studies of knockout mice
Measurement: association by various assays depending on phenotype

any structural anomaly of the epithelial layer of the lung (Mammalian Phenotype Ontology, MP_0006382)

Genes (87):
ABCA12 ABCA3 ADAM17 ADGRF5 ANK3 ASCL1 BID BLOC1S6 BMPER CAV1 CBY1 CCN2 CDKN2C CEBPA CELSR1 CITED2 CLCA1 CRB3 CRH CYP1A2 DHCR7 EGFR EPAS1 ERRFI1 EYA1
FBN1 FRAS1 FSTL1 GLI2 GPR4 GREM1 HBEGF HES1 HIKESHI HOPX HOXA5 HPS1 HSD11B1 HSPA5 IGF1 ITGA3 KRAS LHX4 LIPA LMO7 LOX LRRK2 LYST LYZ MAPK6
MMP14 NABP2 NDST1 NEDD4L NEUROD1 NFIB NKX2-1 NKX2-8 NOS3 NPC1 NPC2 NR3C1 NUBP1 PAM PDPN PHIP PRDX6 PTGES3 PTHLH PURA RAB38 ROBO1 RUNX3 S1PR3 SFTPB
SFTPC SFTPD SNX5 TAB1 TCF21 TGFB3 THBS1 TMEM38B TRIP11 TRPS1 VANGL2 WNT7B

Link: http://www.informatics.jax.org/searches/Phat.cgi?id=MP:0006382
